Organism: Homo sapiens
Source: Rat Genome Database disease ontology annotations
Evidence codes: IAGP association of genotype and phenotype

Genes annotated directly (1):
- SRP72 (signal recognition particle 72): IAGP from ClinVar; IAGP from OMIM; IAGP from ClinVar PMID:17576681; 3 more

Disease: Bone Marrow Failure Syndrome 1
Identifier: DOID:9001587
Synonyms: AUTOSOMAL DOMINANT APLASIA AND MYELODYSPLASIA; BMFF; BMFS1; BONE MARROW FAILURE, FAMILIAL; SRP72-RELATED CONDITION
Parent terms: is a myelodysplastic syndrome; is a aplastic anemia; is a Congenital Bone Marrow Failure Syndromes
